SDF2L1 (Homo sapiens): relations recorded in MSigDB transcription factor motif sets

SDF2L1 has its expression controlled by ATP12A; CBFA2T2; CBFA2T3; NKX2-1; RUNX1; RUNX2.